Organism: Caenorhabditis elegans
Source: Gene Ontology annotations
Aspect: molecular function
Evidence codes: IBA biological aspect of ancestor; IDA direct assay; IEA electronic annotation; IMP mutant phenotype; ISS sequence or structural similarity; NAS non-traceable author statement

Genes annotated directly (7):
- agt-1 (Methylated-DNA--protein-cysteine methyltransferase): enables, IDA PMID:11746760
- ercc-1 (ERCC1-like central domain-containing protein): enables, IEA; IBA
- gtf-2H5 (General transcription and DNA repair factor IIH subunit TFB5): contributes to, IMP PMID:34824371
- mrt-2 (Cell cycle checkpoint protein RAD1 homolog mrt-2): enables, ISS PMID:10882129
- rec-8 (Meiotic recombination protein rec-8): enables, ISS PMID:11390355
- scc-1 (Sister chromatid cohesion protein 1): enables, ISS PMID:11390355
- xpa-1 (XPA C-terminal domain-containing protein): enables, IEA; IBA

Genes annotated directly: enables, IEA (8):
cku-70, cku-80, polh-1, polk-1, rad-23, rev-1, ubql-1, xpc-1

Genes annotated directly: enables, IBA (9):
- C23H4.6 (AAA_23 domain-containing protein;RecF/RecN/SMC N-terminal domain-containing protein)
- com-1 (DNA endonuclease activator Ctp1 C-terminal domain-containing protein)
- mrt-1 (5' exonuclease Apollo)
- R03H10.6 (Replication protein A OB domain-containing protein)
- R03H10.7 (Replication protein A OB domain-containing protein)
- rpa-1 (putative replication factor A 73 kDa subunit)
- smc-6 (Structural maintenance of chromosomes protein 6 homolog smc-6)
- xpd-1 (General transcription and DNA repair factor IIH helicase subunit XPD)
- xpf-1 (DNA repair endonuclease XPF)

Complexes and other annotated entities (2):
- Checkpoint clamp complex: enables, NAS PMID:12445383
- PCNA homotrimer: enables, NAS PMID:22091407

GO term: damaged DNA binding
Binding to damaged DNA.
Identifier: GO:0003684
Parent terms: is a DNA binding
